Set: epithelial
Species: Homo sapiens
Database: Harmonizome dataset Phosphosite Textmining Biological Term Annotations
Set type: biological term
Association: protein-biological term associations by occurrence of biological term in abstracts of publications describing phosphosite on protein
Measurement: association by text-mining

Genes (367):
ABI1, ACACA, ACE, ADD1, AFDN, AIRE, AJUBA, AKT1, AKT1S1, AKT2, ANXA2, AP2M1, APC, APP, AQP2, AQP4, AQP5, AR, ARAP3, ARHGEF2, ATF2, ATF4, ATM, ATP1A1, ATR,
AURKA, AURKB, BAD, BAIAP2, BCAM, BCAR1, BCL10, BCL2, BCL2L1, BCL2L11, BMX, BRAF, BRSK1, BRSK2, CACNA1C, CALD1, CASP7, CAV1, CCDC6, CCND1, CCNE1, CD44, CD46, CDC25C, CDC42,
CDCP1, CDH1, CDH5, CDK1, CDK2, CDK4, CDK6, CDKN1B, CDX2, CEACAM1, CEBPB, CFL1, CFTR, CHEK1, CHEK2, CHKA, CHUK, CKAP4, CLDN1, CLDN16, CLDN2, CLDN3, CLDN4, CLDN7, COL17A1,
CREB1, CRK, CRKL, CRYAB, CSNK1E, CSRP2, CTNNB1, CTNND1, CTTN, DAB2, DDX5, DLG4, DNM1, DOK1, DOK2, DPYSL2, DTL, DUSP4, DYNLL1, DYNLT1, ECT2, EEF1A1, EEF2, EEF2K, EGFR,
EIF4EBP1, ELAVL1, ELF3, ELK1, EPHA2, EPHA3, ERBB2, ERBB3, ESR1, ETS1, EZR, F11R, FADD, FER, FES, FGFR2, FOXO1, FOXO3, FRS2, FSCN1, FYN, GAB1, GAB2, GIT1, GJA1,
GOLGA2, GPSM2, GRB2, GRIA4, GRK2, GSK3A, GSK3B, GTF2I, H2AX, H2BC3, H3-3B, H3C1, HAVCR1, HAVCR2, HNRNPK, HSF1, HSF4, HSPB1, IKBKB, IKBKG, IQGAP1, IRF3, IRF4, IRS1, ITGB1,
ITGB3, ITGB4, ITGB7, JAK1, JAK2, JAM2, JUN, JUP, KAT7, KCNE3, KCNJ1, KCNJ4, KCNN4, KCNQ4, KPNA2, KRT17, KRT18, KRT19, KRT6C, KRT8, LASP1, LAT, LATS1, LCK, LCP1,
LIMA1, LIMK1, LIMK2, LLGL1, LLGL2, LRP6, LYN, MAP2K1, MAP3K14, MAP3K7, MAPK1, MAPK14, MAPK3, MAPK8, MAPKAPK2, MAPT, MARCKS, MARK2, MARK3, MCC, MDM2, MECOM, MET, MIP, MITF,
MSN, MTOR, MUC1, MYH9, MYL12B, MYL9, NBN, NCF1, NCOA3, NDRG1, NECTIN2, NEDD4, NEDD4L, NFKBIA, NHERF1, NHERF4, NKX2-1, NKX3-1, NME1, NOS2, NOS3, NOXA1, NPHP1, NPHS1, NPY1R,
NUMB, NUTM1, OCLN, OXSR1, P2RY1, PAK1, PARD3, PARD3B, PARVA, PCBP1, PCYT1A, PDGFRA, PDGFRB, PEAK1, PEBP1, PECAM1, PGK1, PGR, PGRMC1, PIK3R1, PKD1, PKD2, PKN1, PLA2G4A, PLSCR1,
PNPLA8, POLR2A, PPARG, PPP1R12A, PPP1R14B, PPP1R1B, PPP2CA, PRKAA1, PRKAA2, PRKCA, PRKCD, PRKCI, PRKCZ, PRKD1, PRL, PRLR, PROM1, PTEN, PTK2, PTK2B, PTK6, PTPN6, PTPRA, PXN, RAB11FIP2,
RAC1, RACK1, RAF1, RARA, RB1, RDX, RELA, RET, RHBG, RHOA, RHOU, RICTOR, RIN1, ROCK1, RPS6, RPS6KA1, RPS6KB1, RXRA, S100A9, SCNN1A, SCNN1B, SCNN1G, SCRIB, SDC1, SERPINA1,
SERPINB5, SFN, SGK1, SHC1, SIK1, SLC12A2, SLC12A3, SLC3A2, SLC4A4, SLC6A12, SLC9A3, SLK, SMAD1, SMAD2, SMAD3, SMPD3, SNAI1, SP1, SPTAN1, SRC, SRCIN1, SSH1, STAT1, STAT3, STAT5A,
STK11, STK26, STK3, STK39, STK4, STMN1, STXBP2, TAB1, TBC1D4, TBK1, TCF7L2, TGFBR1, TGFBR2, TGFBR3, TJP2, TLR4, TLR5, TNIK, TOPBP1, TP53, TP63, TRAF3IP2, TRIP6, TRPM6, TRPV5,
TRPV6, TSC2, TUBGCP6, TWIST1, UBTF, USF1, USP4, VASP, VIL1, WASF2, WNK1, WNK4, WWOX, WWTR1, YAP1, YBX1, YES1
